Disease: Prominent superficial veins
Species: Homo sapiens
Database: DisGeNET, all sources
UMLS: C1837785
Class: Finding

Score 0.1 to 0.3 (8):
- AEBP1 (AE binding protein 1)
- GNAQ (G protein subunit alpha q)
- LMNA (lamin A/C)
- PPARG (peroxisome proliferator activated receptor gamma)
- PTCH1 (patched 1)
- PYCR1 (pyrroline-5-carboxylate reductase 1)
- COG4 (component of oligomeric golgi complex 4)
- SLC39A13 (solute carrier family 39 member 13)
